Organism: Homo sapiens
Source: Enrichr library PFOCR Pathways 2023
Set type: genes read from a pathway figure of a published paper
Resource: https://pfocr.wikipathways.org/

Genes (14):
- INS2
- MGMT (O-6-methylguanine-DNA methyltransferase)
- HSF1 (heat shock transcription factor 1)
- FGG (fibrinogen gamma chain)
- RARA (retinoic acid receptor alpha)
- FGA (fibrinogen alpha chain)
- PAK3 (p21 (RAC1) activated kinase 3)
- ADIPOQ (adiponectin, C1Q and collagen domain containing)
- MYCN (MYCN proto-oncogene, bHLH transcription factor)
- ACD (ACD shelterin complex subunit and telomerase recruitment factor)
- H2AX (H2A.X variant histone)
- PSMA2 (proteasome 20S subunit alpha 2)
- INS (insulin)
- MAP7 (microtubule associated protein 7)

Set: PMC4465499 F4
Study: PMC4465499
